GO term: positive regulation of protein secretion
Species: Xenopus laevis
Database: Gene Ontology annotations
Description: Any process that activates or increases the frequency, rate or extent of the controlled release of a protein from a cell.
Identifier: GO:0050714
Synonyms: up regulation of protein secretion; up-regulation of protein secretion; upregulation of protein secretion
Parent terms: is a regulation of protein secretion; is a positive regulation of protein transport; is a positive regulation of secretion by cell
Regulates: positively regulates protein secretion
Child terms with annotated genes: positive regulation of insulin secretion (3); positive regulation of Wnt protein secretion (3)
Aspect: biological process
Evidence codes: ISS sequence or structural similarity

Genes annotated directly: acts upstream of or within, ISS (4):
- ier3ip1.L (immediate early response 3 interacting protein 1 L homeolog)
- golph3l.S (golgi phosphoprotein 3-like S homeolog)
- golph3l.L (golgi phosphoprotein 3-like L homeolog)
- pofut3.L (protein O-fucosyltransferase 3 L homeolog)

Further genes annotated to more specific terms (6):
gck.L, adcy8.S, adcy8.L, fgf8.L, wls.L, wls.S
